# GO0010801 negative regulation of peptidyl threonine phosphorylation

Organism: Mus musculus
Source: miEAA, miRWalk GO mature

microRNAs (7):
- mmu-miR-122-5p
- mmu-miR-126a-3p
- mmu-miR-149-5p
- mmu-miR-15a-5p
- mmu-miR-21a-5p
- mmu-miR-324-3p
- mmu-miR-449a-5p
